Gene set: Lactosylceramide (d18:1/12:0)
Species: Homo sapiens
Database: Harmonizome dataset HMDB Metabolites of Enzymes
Link: http://www.hmdb.ca/metabolites/HMDB04866
Set type: metabolite
Association: protein-metabolite associations by manual literature curation
Measurement: association by literature curation

Genes (69):
- A4GALT (alpha 1,4-galactosyltransferase (P1PK blood group))
- ABCA7 (ATP binding cassette subfamily A member 7)
- ACER1 (alkaline ceramidase 1)
- ACER2 (alkaline ceramidase 2)
- ASAH1 (N-acylsphingosine amidohydrolase 1)
- ASAH2 (N-acylsphingosine amidohydrolase 2)
- ASAH2B (N-acylsphingosine amidohydrolase 2B)
- B3GALT5 (beta-1,3-galactosyltransferase 5)
- B3GNT5 (UDP-GlcNAc:betaGal beta-1,3-N-acetylglucosaminyltransferase 5)
- B4GALNT1 (beta-1,4-N-acetyl-galactosaminyltransferase 1)
- B4GALT6 (beta-1,4-galactosyltransferase 6)
- CD1A (CD1a molecule)
- CD1B (CD1b molecule)
- CD1C (CD1c molecule)
- CD1D (CD1d molecule)
- CD1E (CD1e molecule)
- CERS1 (ceramide synthase 1)
- CERS5 (ceramide synthase 5)
- CERT1 (ceramide transporter 1)
- CPTP (ceramide-1-phosphate transfer protein)
- ENPP7 (ectonucleotide pyrophosphatase/phosphodiesterase 7)
- GALC (galactosylceramidase)
- GBA1 (glucosylceramidase beta 1)
- GBA2 (glucosylceramidase beta 2)
- GBGT1 (globoside alpha-1,3-N-acetylgalactosaminyltransferase 1 (FORS blood group))
- GLA (galactosidase alpha)
- GLB1 (galactosidase beta 1)
- GLTP (glycolipid transfer protein)
- GLTPD2 (glycolipid transfer protein domain containing 2)
- GM2A (ganglioside GM2 activator)
- GPAA1 (glycosylphosphatidylinositol anchor attachment 1)
- HEXA (hexosaminidase subunit alpha)
- HEXB (hexosaminidase subunit beta)
- KLRB1 (killer cell lectin like receptor B1)
- LBP (lipopolysaccharide binding protein)
- LCT (lactase)
- NEU1 (neuraminidase 1)
- NEU2 (neuraminidase 2)
- NEU4 (neuraminidase 4)
- NPC2 (NPC intracellular cholesterol transporter 2)
- PIGA (phosphatidylinositol glycan anchor biosynthesis class A)
- PIGB (phosphatidylinositol glycan anchor biosynthesis class B)
- PIGC (phosphatidylinositol glycan anchor biosynthesis class C)
- PIGF (phosphatidylinositol glycan anchor biosynthesis class F)
- PIGG (phosphatidylinositol glycan anchor biosynthesis class G (EMM blood group))
- PIGH (phosphatidylinositol glycan anchor biosynthesis class H)
- PIGK (phosphatidylinositol glycan anchor biosynthesis class K)
- PIGL (phosphatidylinositol glycan anchor biosynthesis class L)
- PIGM (phosphatidylinositol glycan anchor biosynthesis class M)
- PIGN (phosphatidylinositol glycan anchor biosynthesis class N)
- PIGO (phosphatidylinositol glycan anchor biosynthesis class O)
- PIGP (phosphatidylinositol glycan anchor biosynthesis class P)
- PIGQ (phosphatidylinositol glycan anchor biosynthesis class Q)
- PIGS (phosphatidylinositol glycan anchor biosynthesis class S)
- PIGT (phosphatidylinositol glycan anchor biosynthesis class T)
- PIGU (phosphatidylinositol glycan anchor biosynthesis class U)
- PIGV (phosphatidylinositol glycan anchor biosynthesis class V)
- PIGW (phosphatidylinositol glycan anchor biosynthesis class W)
- PIGX (phosphatidylinositol glycan anchor biosynthesis class X)
- PIGY (phosphatidylinositol glycan anchor biosynthesis class Y)
- PIGZ (phosphatidylinositol glycan anchor biosynthesis class Z (Gwada blood group))
- PLEKHA8 (pleckstrin homology domain containing A8)
- PLEKHA8P1 (pleckstrin homology domain containing A8 pseudogene 1)
- SMPD1 (sphingomyelin phosphodiesterase 1)
- SMPD2 (sphingomyelin phosphodiesterase 2)
- SMPD3 (sphingomyelin phosphodiesterase 3)
- SMPD4 (sphingomyelin phosphodiesterase 4)
- ST3GAL5 (ST3 beta-galactoside alpha-2,3-sialyltransferase 5)
- UGCG (UDP-glucose ceramide glucosyltransferase)
